Organism: Homo sapiens
Source: Enrichr
Each entry lists genes read from a pathway figure of a published paper.

PMC5789373 F2: RHEB, PTEN, TSC2, TSC1, EIF4E, MDM2
PMC5789890 F3: BCR, BAD, PTEN, PAM, TSC2, TSC1, MTOR, MDM2
PMC5790278 F7: SOCS3, LRP1, STAT3, MTOR, JAK2
PMC5790481 F13: TLR2, MYD88, MAL, HMGB1, IL18, CD14, TLR4
PMC5791855 F1: RB1, CDK6, CCND1, CCNE1, CDK4, MYC, CDK2
PMC5794005 F1: OSCAR, TRAF6, IFNG, TRAF3, NFATC1
PMC6959120 F1: ATG3, TFEB, ZKSCAN3, ULK1, ATG7, MTOR, ATG5, ATG12
PMC5794471 F4: DAO, BCR, CAV2, STOM, MCU
PMC5794818 F2: ELL, CTSL, NLRP3, CD28, CD46, MTOR, FOXP3, C3
PMC5794834 F1: CFD, C5, C6, C7, C9, TCN1, CFB, C3
PMC5795459 F1: STAT1, STAT2, IL10RB, IRF9, TYK2, IFNAR1, JAK1, IFNAR2
PMC5795664 F4: SOCS1, STAT3, MPL, JAK3, JAK1, CRLF2, JAK2
PMC4937730 F1: MTAP, SMS-PS, AMD1, CAV1, AMD1P2, SMS, SLC3A2, SRM
PMC5796233 F1: CDH1, FAS, PTEN, TNF, MMP9, VCAM1
PMC5796233 F2: MUC1, MTA1, FAS, PTEN, MMP9, EGFR
PMC5796392 F6: PDIA3, PSMB8, STAT1, HSPA8, NLRC5, PSMB9, PSMB10
PMC5797050 F4: ECSIT, DAXX, FAS, SRF, MPL, CD14
PMC5797066 F3: PEG3, MYC, TIMP3, PBK, RACK1, MTOR, EGFR, VEGFA
PMC3913970 F1: LYN, BCR, SYK, BTK, MTOR
PMC5797605 F1: RHEB, TFEB, TSC2, ULK1, TSC1, DEPTOR, MTOR
PMC5797605 F2: PPARA, RHEB, TSC2, TSC1, RICTOR, DEPTOR, MTOR, C2
PMC5797779 F1: CD86, IFNG, CD80, CTLA4, AHR, IDO1, IDO2, COCH
PMC7834968 F8: TGFB1, SMAD3, SMAD2, SMAD4, SMAD7
PMC5798385 F7: RHEB, MLST8, TSC2, TSC1, DEPTOR, MTOR
PMC3996671 F1: RAC1, ULK1, ATG7, MTOR, ATG5, ATG13
PMC5799271 F2: MYD88, TBK1, TRAF6, IRF3, IRAK1, IRAK4, TLR4
PMC5799368 F7: AR, EED, TMPRSS2, PRC1, BMI1, MDM2
PMC5800892 F7: CD86, CD40, TRAF6, CD80, CD28
PMC5800973 F4: CXCR4, CD81, FAS, MMP9, CD44
PMC5801404 F2: GRIP1, ARC, EEF2K, GSK3B, MAP1B, MTOR, DGKK
PMC5729532 F3: CDKN1A, E2F1, E2F2, E2F3, E2F4, E2F5, FOXM1
PMC5802554 F1: RHOA, IDH2, DNMT3A, CD28, TET2, VAV1
PMC5501684 F6: MMP2, TGFA, TNF, FGF2, SMAD7
PMC5804098 F4: TIGAR, PSAT1, PHGDH, PCK2, PSPH
PMC4732899 F6: IL17A, IL4, APC, AREG, EGFR
PMC5805701 F10: IL17A, HDAC1, STAT3, IL6R, RFX1, ME3, DNMT1
PMC7654982 F3: DHH, SHH, SMO, SUFU, IHH, PTCH1
PMC5746039 F6: LDHB, LDHA, FAS, HK1, HK2
PMC5808733 F7: STAT1, STAT2, IRF9, TYK2, IFNAR1, JAK1, IFNAR2
PMC5808733 F1g: STAT1, STAT2, IRF9, TYK2, IFNAR1, JAK1, IFNAR2

Collection: PFOCR Pathways 2023
